Organism: Homo sapiens
Source: Enrichr library PFOCR Pathways 2023
Set type: genes read from a pathway figure of a published paper
Resource: https://pfocr.wikipathways.org/

Genes (9):
BRD4, CD38, CXCL12, HGF, IGF1, MYC, PDC, SLAMF7, VEGFA

Gene set: PMC4560339 F1
Study: PMC4560339
